Iliac arterial calcification
Homo sapiens, Human Phenotype Ontology gene annotations

An accumulation of calcium and phosphate in arteries with mineral deposits in the intimal or medial layer of the vessel wall of the iliac artery.

Identifier: HP:0031304
Parent terms: is a Lower extremity peripheral arterial calcification; is a Abnormal iliac artery morphology

Genes with this phenotype in their diseases (1):
- NT5E (5'-nucleotidase ecto): hereditary arterial and articular multiple calcification syndrome (OMIM:211800, 5/5)
